# PIK3CB

Organism: Homo sapiens
Source: miEAA, miRTarBase mature

microRNAs (15):
- hsa-miR-101-3p
- hsa-miR-1207-3p
- hsa-miR-125b-5p
- hsa-miR-130b-5p
- hsa-miR-2117
- hsa-miR-3124-3p
- hsa-miR-4277
- hsa-miR-4424
- hsa-miR-4682
- hsa-miR-4753-3p
- hsa-miR-6787-3p
- hsa-miR-6809-3p
- hsa-miR-6830-5p
- hsa-miR-7-5p
- hsa-miR-8077
